Organism: Rattus norvegicus
Source: Gene Ontology annotations
Aspect: biological process
Evidence codes: IDA direct assay; ISO sequence orthology

Genes annotated directly (2):
- Slc38a3 (solute carrier family 38, member 3): involved in, IDA PMID:10619430
- Slc38a5 (solute carrier family 38, member 5): involved in, ISO

GO term: asparagine transmembrane transport
The directed movement of asparagine across a membrane.
Identifier: GO:1903713
Parent terms: is a amino acid transmembrane transport; is a nitrogen compound transport; is a carboxylic acid transmembrane transport
Child terms with annotated genes: L-asparagine import across plasma membrane (1)
